Disease: primary coenzyme Q10 deficiency 3
Species: Danio rerio
Database: Alliance of Genome Resources disease annotations
Description: A primary coenzyme Q10 deficiency that has material basis in an autosomal recessive mutation of the PDSS2 gene on chromosome 6q21.
Identifier: DOID:0070240
Synonyms: COQ10D3; PDSS2-related condition
Parent terms: is a coenzyme Q10 deficiency disease
Evidence codes: IEA electronic annotation

Associated genes (1):
- pdss2 (prenyl (decaprenyl) diphosphate synthase, subunit 2): implicated via orthology, IEA based on PDSS2 (Hsa)
